histone H3K14 ubiquitin ligase activity
Nakaseomyces glabratus CBS 138, Gene Ontology annotations

Catalysis of the transfer of a ubiquitin molecule to histone 3 at the lysine-14 residue.

Identifier: GO:0140851
Synonyms: histone H3-K14 ubiquitin ligase activity; histone ubiquitin ligase activity (H3-K14 specific)
Parent terms: is a histone H3 ubiquitin ligase activity
Aspect: molecular function
Evidence codes: IEA electronic annotation

Genes annotated directly (1):
- RBX1: enables, IEA
